Relations of Homo sapiens SPINK6 in MSigDB transcription factor motif sets, through Pathway Commons

SPINK6 has its expression controlled by JUN; RUNX1; ZHX2.